Disease: Alagille syndrome
Species: Rattus norvegicus
Database: Alliance of Genome Resources disease annotations
Description: A liver disease that is characterized by an accumulation of bile in the liver resulting from a reducted number of liver small bile ducts.
Identifier: DOID:9245
Synonyms: AHD; Alagille's syndrome; Alagille-Watson syndrome; ALGS; arteriohepatic dysplasia; Arteriohepatic Dysplasia (AHD)
Parent terms: is a congenital heart disease; is a intrahepatic cholestasis; is a syndrome; is a Multiple Abnormalities
Evidence codes: IEA electronic annotation

Associated genes (2):
- Jag1 (jagged canonical Notch ligand 1): implicated via orthology, IEA based on JAG1 (Hsa), Jag1 (Mmu)
- Notch2 (notch receptor 2): implicated via orthology, IEA based on NOTCH2 (Hsa)
